Organism: Homo sapiens
Source: DisGeNET, all sources
Class: Disease or Syndrome

Score 0.3 or more (2):
- IRF6 (interferon regulatory factor 6)
- GRHL3 (grainyhead like transcription factor 3)

Score 0.1 to 0.3 (2):
- IL6 (interleukin 6)
- TNF (tumor necrosis factor)

Score below 0.1, mostly text-mined (109):
- IL1B (interleukin 1 beta)
- TLR4 (toll like receptor 4)
- IL10 (interleukin 10)
- ACTB (actin beta)
- AIF1 (allograft inflammatory factor 1)
- AKT1 (AKT serine/threonine kinase 1)
- CYBB (cytochrome b-245 beta chain)
- HMGB1 (high mobility group box 1)
- HSPA4 (heat shock protein family A (Hsp70) member 4)
- IFNG (interferon gamma)
- CXCL8 (C-X-C motif chemokine ligand 8)
- IL17A (interleukin 17A)
- MT-CO2 (mitochondrially encoded cytochrome c oxidase II)
- NHLH1 (nescient helix-loop-helix 1)
- PPARG (peroxisome proliferator activated receptor gamma)
- PTGS2 (prostaglandin-endoperoxide synthase 2)
- STAT3 (signal transducer and activator of transcription 3)
- MTCO2P12 (MT-CO2 pseudogene 12)
- AP2A1 (adaptor related protein complex 2 subunit alpha 1)
- AHR (aryl hydrocarbon receptor)
- ARG1 (arginase 1)
- CCND1 (cyclin D1)
- BCL2 (BCL2 apoptosis regulator)
- CASP3 (caspase 3)
- CAV1 (caveolin 1)
- CCK (cholecystokinin)
- CDH2 (cadherin 2)
- CNR2 (cannabinoid receptor 2)
- CYP2E1 (cytochrome P450 family 2 subfamily E member 1)
- DNTT (DNA nucleotidylexotransferase)
- DRD2 (dopamine receptor D2)
- EPHB2 (EPH receptor B2)
- ERN1 (endoplasmic reticulum to nucleus signaling 1)
- ETV6 (ETS variant transcription factor 6)
- F3 (coagulation factor III, tissue factor)
- GLI2 (GLI family zinc finger 2)
- GPT (glutamic--pyruvic transaminase)
- CXCL2 (C-X-C motif chemokine ligand 2)
- FOXA1 (forkhead box A1)
- HSP90AA1 (heat shock protein 90 alpha family class A member 1)
- IFNA1 (interferon alpha 1)
- IFNA13 (interferon alpha 13)
- IL7R (interleukin 7 receptor)
- CXCR1 (C-X-C motif chemokine receptor 1)
- IDO1 (indoleamine 2,3-dioxygenase 1)
- IRF2 (interferon regulatory factor 2)
- IRF3 (interferon regulatory factor 3)
- KISS1 (KiSS-1 metastasis suppressor)
- LAMB2 (laminin subunit beta 2)
- MAP3K3 (mitogen-activated protein kinase kinase kinase 3)
- MST1 (macrophage stimulating 1)
- NFATC1 (nuclear factor of activated T cells 1)
- NME1 (NME/NM23 nucleoside diphosphate kinase 1)
- NME2 (NME/NM23 nucleoside diphosphate kinase 2)
- NRF1 (nuclear respiratory factor 1)
- PIK3CA (phosphatidylinositol-4,5-bisphosphate 3-kinase catalytic subunit alpha)
- PIK3CB (phosphatidylinositol-4,5-bisphosphate 3-kinase catalytic subunit beta)
- PIK3CD (phosphatidylinositol-4,5-bisphosphate 3-kinase catalytic subunit delta)
- PIK3CG (phosphatidylinositol-4,5-bisphosphate 3-kinase catalytic subunit gamma)
- PKM (pyruvate kinase M1/2)
- PRKAA1 (protein kinase AMP-activated catalytic subunit alpha 1)
- PRKAA2 (protein kinase AMP-activated catalytic subunit alpha 2)
- PRKAB1 (protein kinase AMP-activated non-catalytic subunit beta 1)
- MAPK1 (mitogen-activated protein kinase 1)
- PVR (PVR cell adhesion molecule)
- NECTIN1 (nectin cell adhesion molecule 1)
- RELA (RELA proto-oncogene, NF-kB subunit)
- REN (renin)
- ROCK1 (Rho associated coiled-coil containing protein kinase 1)
- RORA (RAR related orphan receptor A)
- CCL5 (C-C motif chemokine ligand 5)
- CCL21 (C-C motif chemokine ligand 21)
- SLC22A4 (solute carrier family 22 member 4)
- SYT1 (synaptotagmin 1)
- CNTN2 (contactin 2)
- TFAP2A (transcription factor AP-2 alpha)
- TFDP1 (transcription factor Dp-1)
- TGFB2 (transforming growth factor beta 2)
- TH (tyrosine hydroxylase)
- TP53 (tumor protein p53)
- TRPC3 (transient receptor potential cation channel subfamily C member 3)
- UMOD (uromodulin)
- TNFSF13 (TNF superfamily member 13)
- SIRT1 (sirtuin 1)
- AGO2 (argonaute RISC catalytic component 2)
- NOX4 (NADPH oxidase 4)
- DCDC2 (doublecortin domain containing 2)
- RIPK4 (receptor interacting serine/threonine kinase 4)
- GORASP1 (golgi reassembly stacking protein 1)
- WNK1 (WNK lysine deficient protein kinase 1)
- WNK2 (WNK lysine deficient protein kinase 2)
- WDR26 (WD repeat domain 26)
- NLRP3 (NLR family pyrin domain containing 3)
- TIRAP (TIR domain containing adaptor protein)
- CPO (carboxypeptidase O)
- TRIM69 (tripartite motif containing 69)
- TICAM1 (TIR domain containing adaptor molecule 1)
- CFAP57 (cilia and flagella associated protein 57)
- MALAT1 (metastasis associated lung adenocarcinoma transcript 1)
- MIR122 (microRNA 122)
- MIR132 (microRNA 132)
- MIR15B (microRNA 15b)
- MIR17 (microRNA 17)
- MIR183 (microRNA 183)
- MIR195 (microRNA 195)
- MIR206 (microRNA 206)
- MIR211 (microRNA 211)
- NCF1 (neutrophil cytosolic factor 1)
- THRIL (TNF and HNRNPL related immunoregulatory long non-coding RNA)

Disease: Van der Woude syndrome
UMLS: C0175697
